Organism: Homo sapiens
Source: miEAA, miRWalk Diseases mature

microRNAs (271):
hsa-miR-140-5p, hsa-miR-383-5p, hsa-miR-29a-3p, hsa-miR-181a-5p, hsa-miR-199a-5p, hsa-miR-616-3p, hsa-miR-494-3p, hsa-miR-30e-5p, hsa-miR-512-5p, hsa-miR-148b-5p, hsa-miR-106b-3p, hsa-miR-203a-3p, hsa-miR-143-3p, hsa-miR-15a-5p, hsa-miR-224-5p, hsa-miR-188-5p, hsa-miR-650, hsa-miR-29b-3p, hsa-miR-7-5p, hsa-miR-106a-5p, hsa-miR-182-5p, hsa-miR-128-3p, hsa-miR-331-3p, hsa-miR-210-3p, hsa-miR-128-2-5p,
hsa-miR-378a-5p, hsa-miR-34b-3p, hsa-miR-185-5p, hsa-miR-223-3p, hsa-miR-34a-5p, hsa-miR-524-5p, hsa-miR-559, hsa-miR-519d-3p, hsa-miR-130a-3p, hsa-miR-503-5p, hsa-miR-328-3p, hsa-miR-497-5p, hsa-miR-572, hsa-miR-205-5p, hsa-miR-24-3p, hsa-miR-381-3p, hsa-miR-298, hsa-miR-520e-3p, hsa-miR-605-5p, hsa-miR-424-3p, hsa-miR-520h, hsa-miR-206, hsa-miR-1-3p, hsa-miR-193a-3p, hsa-miR-186-5p,
hsa-miR-510-5p, hsa-miR-9-3p, hsa-miR-339-5p, hsa-miR-134-5p, hsa-miR-25-3p, hsa-miR-152-3p, hsa-miR-197-3p, hsa-miR-376b-3p, hsa-miR-519a-3p, hsa-miR-32-5p, hsa-miR-380-5p, hsa-miR-302d-3p, hsa-miR-200c-3p, hsa-miR-181d-5p, hsa-miR-324-5p, hsa-miR-129-2-3p, hsa-miR-181b-5p, hsa-miR-633, hsa-miR-126-3p, hsa-miR-26b-5p, hsa-miR-132-3p, hsa-miR-491-3p, hsa-miR-204-5p, hsa-miR-145-5p, hsa-miR-155-5p,
hsa-miR-147a, hsa-miR-151a-5p, hsa-miR-412-3p, hsa-miR-198, hsa-miR-106b-5p, hsa-miR-1296-5p, hsa-miR-125a-5p, hsa-miR-363-3p, hsa-miR-483-5p, hsa-miR-451a, hsa-miR-376a-3p, hsa-miR-148b-3p, hsa-miR-216a-5p, hsa-miR-335-5p, hsa-miR-181c-5p, hsa-miR-630, hsa-miR-365a-3p, hsa-miR-126-5p, hsa-miR-520b-3p, hsa-miR-130b-3p, hsa-miR-892b, hsa-miR-448, hsa-miR-876-3p, hsa-miR-16-5p, hsa-miR-520a-3p,
hsa-miR-31-5p, hsa-miR-193a-5p, hsa-miR-516a-3p, hsa-miR-522-3p, hsa-miR-23b-3p, hsa-miR-208a-3p, hsa-miR-122-5p, hsa-miR-153-3p, hsa-miR-20a-5p, hsa-miR-548d-3p, hsa-miR-483-3p, hsa-miR-320a-3p, hsa-miR-149-5p, hsa-let-7e-5p, hsa-miR-135a-5p, hsa-miR-217-5p, hsa-let-7c-3p, hsa-miR-491-5p, hsa-miR-148a-3p, hsa-miR-622, hsa-miR-301b-3p, hsa-miR-103a-3p, hsa-miR-512-3p, hsa-miR-92a-3p, hsa-miR-519e-3p,
hsa-miR-449a, hsa-miR-342-3p, hsa-miR-373-3p, hsa-let-7g-3p, hsa-miR-654-3p, hsa-miR-216b-5p, hsa-miR-1226-3p, hsa-miR-370-3p, hsa-miR-99a-5p, hsa-miR-98-5p, hsa-miR-133a-3p, hsa-miR-31-3p, hsa-miR-520c-3p, hsa-miR-519c-3p, hsa-miR-301a-3p, hsa-miR-10a-5p, hsa-miR-562, hsa-miR-183-5p, hsa-miR-377-3p, hsa-miR-330-3p, hsa-miR-302a-3p, hsa-miR-942-5p, hsa-miR-30c-1-3p, hsa-miR-639, hsa-miR-196b-5p,
hsa-miR-17-5p, hsa-miR-208b-3p, hsa-miR-135b-5p, hsa-let-7a-5p, hsa-miR-375-3p, hsa-miR-222-3p, hsa-miR-27a-3p, hsa-miR-184, hsa-miR-515-3p, hsa-miR-191-5p, hsa-miR-195-5p, hsa-miR-30a-5p, hsa-miR-154-5p, hsa-let-7d-5p, hsa-miR-433-3p, hsa-miR-582-5p, hsa-miR-34c-5p, hsa-miR-19a-3p, hsa-let-7f-5p, hsa-miR-200b-3p, hsa-miR-519b-3p, hsa-miR-521, hsa-miR-345-5p, hsa-let-7b-3p, hsa-miR-299-5p,
hsa-let-7e-3p, hsa-miR-499a-5p, hsa-miR-30c-5p, hsa-miR-376a-5p, hsa-miR-101-3p, hsa-miR-96-5p, hsa-miR-28-5p, hsa-miR-337-3p, hsa-miR-22-3p, hsa-miR-199a-3p, hsa-miR-17-3p, hsa-miR-296-5p, hsa-miR-374a-5p, hsa-miR-16-2-3p, hsa-miR-144-3p, hsa-miR-218-5p, hsa-miR-138-5p, hsa-miR-9-5p, hsa-miR-30a-3p, hsa-miR-200a-3p, hsa-miR-146b-3p, hsa-miR-106a-3p, hsa-miR-20b-5p, hsa-let-7b-5p, hsa-miR-409-3p,
hsa-miR-137-3p, hsa-miR-21-5p, hsa-miR-192-5p, hsa-miR-518a-5p, hsa-miR-16-1-3p, hsa-miR-663a, hsa-miR-596, hsa-let-7d-3p, hsa-miR-616-5p, hsa-miR-190a-5p, hsa-miR-146b-5p, hsa-miR-214-3p, hsa-miR-29c-3p, hsa-miR-221-3p, hsa-miR-133b, hsa-miR-141-3p, hsa-miR-215-5p, hsa-miR-93-5p, hsa-miR-18a-3p, hsa-miR-146a-5p, hsa-miR-372-3p, hsa-miR-429, hsa-miR-326, hsa-miR-532-5p, hsa-miR-489-3p,
hsa-miR-657, hsa-miR-127-3p, hsa-miR-129-5p, hsa-miR-346, hsa-miR-302c-3p, hsa-miR-196a-5p, hsa-miR-149-3p, hsa-miR-19b-3p, hsa-miR-610, hsa-miR-328-5p, hsa-miR-376c-3p, hsa-miR-193b-3p, hsa-miR-212-3p, hsa-miR-802, hsa-miR-362-3p, hsa-miR-1258, hsa-miR-760, hsa-miR-34b-5p, hsa-miR-150-5p, hsa-miR-499b-5p, hsa-miR-211-5p, hsa-miR-27b-3p, hsa-miR-423-3p, hsa-let-7c-5p, hsa-miR-516a-5p,
hsa-miR-107, hsa-miR-449c-5p, hsa-miR-26a-5p, hsa-miR-885-5p, hsa-miR-18a-5p, hsa-miR-675-5p, hsa-miR-661, hsa-miR-608, hsa-miR-23a-3p, hsa-miR-516b-3p, hsa-miR-15b-5p, hsa-miR-10b-5p, hsa-miR-100-5p, hsa-miR-125b-5p, hsa-miR-632, hsa-miR-199b-5p, hsa-miR-378a-3p, hsa-let-7g-5p, hsa-miR-124-3p, hsa-miR-302b-3p, hsa-miR-708-3p

microRNA set: Neoplasms
